Organism: Homo sapiens
Source: Harmonizome dataset TargetScan Predicted Nonconserved microRNA Targets
Set type: microRNA
Association: target gene-microRNA associations predicted using nonconserved miRNA seed sequences
Measurement: association by computational motif search

Genes (799):
VCF2, SIRPB1, HDAC8, IFIT1B, MAML2, HDAC1, DDN, IVL, GRK6, CNTNAP3, UACA, MOXD1, PURG, MMS19, MBD3L3, MBD3L5, CD177, TSEN15, DYNAP, ARPIN, MBD3L2, LIPT2, FGFR2, MBD3L4, CT55,
BCL2L15, PRRT4, CD24, KIAA0319, MDK, SPATA12, MINPP1, CXCL13, TMOD2, ZDHHC14, ENTHD1, DDX47, CNOT8, SPOCK3, DCHS2, TMEM69, LARGE1, RAD52, P2RY4, GSDMA, TTC21A, EME1, GUCA1C, SFTPA1, APOL4,
FOXRED1, S100A14, BCKDHA, HTR1D, RNF14, PAMR1, LRG1, SCNN1A, GSPT2, TMEM38A, POLR2K, CD207, TMCO4, ADO, INO80B, TCHH, ARGFX, ZNF548, PI16, MKRN2, SNX9, RGSL1, WDTC1, SELENOM, GSTM5,
MXRA5, HCFC1R1, HHLA2, SPCS3, ADRA2A, WDFY1, TRIM40, CYP2B6, GPA33, CCDC137, MAPK10, ADRB3, PATL2, MFN1, FEV, SUMF1, RNF39, ANAPC13, HLA-G, TSFM, RAD18, TMEM35A, ABHD5, TJP2, SLC25A32,
JMJD8, SFTPA2, HINFP, ZNF512, PXN, ST8SIA6, MARCKSL1, BARHL2, DARS2, RUFY2, IFFO1, DGKB, MBOAT7, ARPP19, R3HDM2, TPRX1, MINK1, FNBP1L, SDHC, RBPJ, TFAP2D, PCED1B, GNPAT, ARSI, HMOX1,
SENP8, ATF5, JCAD, PCDH7, WDR55, UBL7, NEUROG2, PREP, FZD8, QKI, AQP1, CLCN6, CC2D2A, STAMBP, SMARCC2, SYN2, PDZK1IP1, OPN5, DNMBP, LZTS3, PRR11, DNAAF19, RUSC1, NFASC, FKBP5,
MAX, EGR1, PLA2G12A, SAT2, ALPL, TREM1, DOK1, TMEM131, PEX5L, CHP1, KCNA1, TMEM43, ARB2A, RNASEH2A, SHE, GLIPR1, CCL5, SRRM2, ABCF1, PRKCG, COX5A, SLC4A7, PNOC, COPG1, RAB3A,
ACRV1, USP46, SHISA7, ARPP21, VAMP1, PLEK2, CACNG1, SUSD2, FBXO21, ABCC10, DUSP23, CRX, DENND5B, FLJ45513, EIF5B, SELENOW, CWC15, NOTCH3, KRT86, LGMN, THRA, PPP1R18, HUWE1, NR1I3, LAMB4,
BNC2, IQSEC2, MAFG, MAN2C1, CDA, FBXO44, RAMP2, SH3KBP1, JTB, EIF4H, PYGB, WAS, PROP1, STRA13, MMP15, FIBIN, TCF7L1, PKNOX2, SEMA4F, MLF1, CPNE5, TESK2, MMRN2, SUMO2, ZNF223,
TMT1B, ADAMTS14, EIF4EBP1, WDR77, OGFR, ZNF551, FEM1A, ZWINT, SNAI1, DTD2, LY6D, XPO7, CAMK1G, MMAB, DPYSL5, TNFSF9, SMDT1, PAK6-AS1, JUP, LCE2D, IGSF11, RGR, FAM25A, ANO5, ISX,
VPS13B, ZXDC, DERL3, UNC5B, CEND1, PDGFB, MPL, KLHL5, ASF1A, TAGLN2, IL11, SLC26A9, FOXD2, KEAP1, MAPK1, ALDH18A1, TAP2, ASPDH, CNKSR3, TSKU, PPHLN1, UBE2L3, LINC02902, PDYN, ZC3H10,
TAPBPL, MAZ, ATN1, CLDN9, PRSS33, ZNF496, PRAF2, KLC4, MIER3, FAM170B, UBXN10, CEACAM19, KRT17, POGZ, FBXO2, POLR1G, MFAP4, DGAT2, ANKRD13C-DT, SLC8A3, BCL2L1, SRC, COPS7B, SLC6A3, CHRNB2,
ZEB1, HMBOX1, CAPN11, ACOT1, FGF19, RALY, RRAGA, SSH1, AKNAD1, RNASE7, CLEC2D, BCL11A, DUSP4, RIOX2, MEF2D, TBR1, GFAP, KDM4A, LIMS2, CHST14, TFB1M, VAX2, CIC, SRARP, SFXN2,
CDC42BPB, CALU, JADE1, TM9SF1, ZBTB20, PLCD4, TNRC6A, CALN1, MAT1A, TFE3, KCNJ10, PABIR1, JPH4, GHDC, OTUB1, C19orf84, ADAMTSL1, NUP205, METTL21A, CIMIP5, DOK4, CTTN, MAGOHB, TMEM106B, DTX2,
SCRT2, BMP1, LUZP4, ITGA7, LONRF3, RHOF, TMEM176A, FABP3, TBX19, RTEL1, KPRP, MEOX1, CD151, SLC25A45, NPSR1, KCNJ14, PMM2, DAPL1, ARHGAP27, NAA50, QSOX2, FAM25C, CYSLTR2, FAM25G, FCAR,
ZC3H12B, KCNN3, TPSB2, ALDH3B1, PHF8, NRIP3, FAM25BP, SPRR4, SWAP70, PWWP2B, ESPNL, EBF3, CFAP210, POLN, EFCC1, MPZL3, EDC3, GIT1, RNF208, RBFA, HHIPL1, CD99L2, SLFN11, ATF7, NCSTN,
TTBK1, DNMT3B, PKLR, PRDM15, TRIM29, PRPF40A, SCGN, TNS1, ZNF703, KCNIP2, GJB4, SLC25A47, PAGR1, FAM50B, RAB3IL1, TADA2B, CD209, WDFY4, TBC1D13, LGR4, KMT2D, DMBX1, IST1, ELOVL6, STEAP3,
DHCR7, RRM2B, CD34, DNAJC30, TRMT44, CCHCR1, SPHKAP, SUPT4H1, ZIC3, DYNLRB1, DNAJC21, PUM1, ZAP70, ALPP, ALPG, NPL, LUZP1, TOMM40L, CRAMP1, FRA10AC1, VSIG1, SPTAN1, TMEM150A, PAX1, VPS13D,
SORBS3, RGMA, CABP5, TERT, ASB11, LRRC75A, RND2, NFAM1, TRMT2B, PNPLA3, SYT12, HEATR3, TEAD3, CHRNE, PTPN22, MIER2, SELPLG, TRADD, PRADC1, HHEX, UBALD2, ZNF75D, SLITRK1, CRISP1, KLHL9,
DPY19L1, IER5, BICD2, OSBP, PRMT8, PLPBP, SEH1L, MPRIP, CBY2, AK2, DTNA, C2CD2L, KCNH4, IGDCC3, FUNDC2, AMFR, XYLB, SLC25A29, RAD50, CARNS1, FOXO3, PTK7, SPAG6, IGFBP4, PATL1,
SV2A, MDGA1, FAM120C, KLK3, ETNK2, EIF5AL1, ZNF24, APOBEC4, NECTIN1, KIAA1755, UCP3, OAF, CLDN3, ZBTB39, AK1, AQP6, GOLGA2, MMS22L, MRPS18C, MYBPH, KLF6, NR2C2AP, RAB5B, PCDHA9, SOX12,
APOL6, LGALS8, AQP5, TRIM41, RAB12, LYST, WDR46, CLIC4, STRN4, MAGEC2, SH3BP2, HMGA1, SIPA1L3, PREPL, BCR, NLGN3, CFAP410, RASD2, ZMYM3, NDUFB11, PPP3CC, TTC38, MIDN, NKG7, HDLBP,
CANT1, MS4A15, SLC39A13, PM20D1, BTBD7, ARHGAP36, SULF1, HCLS1, USH1G, CLTC, CNTNAP3B, DBNL, SLC6A1, PCSK6, PTCD1, GRM4, SOX7, EYA2, PARD6G, CNGB1, TBC1D24, PATE3, LINGO1, LPIN2, HNRNPUL1,
RERG, UBOX5, ARHGAP19, FNDC3A, RTF1, MAVS, MRPS2, FAM107A, TOMM6, AGAP2, SPRED1, ABHD14B, FAM135B, TPD52L3, KRTAP10-7, MMP19, ZNF440, AGMO, DUSP3, NDUFA10, MRPL17, CYP27B1, SCAMP5, DYNLT3, WDR43,
SLC28A3, AREL1, LRRC55, SNTB2, MOCS1, ATP5MF-PTCD1, ATP6V0A1, RABL2A, MARCHF6, ECE1, ARL15, KIF21B, PLEKHS1, YOD1, LAD1, DPPA4, PTPA, TEPSIN, PLAA, C1QTNF2, COG6, SCUBE1, DCUN1D2, NME4, NCAPH2,
SPRY4, KLK4, TOMM40, FKBP1A, TOMM34, DNAAF9, IGSF8, NMT1, UNC5A, CDS2, PPME1, FAM171B, TMPRSS3, SLC2A4, PDXK, PHF12, ACLY, SYP, TRAF6, HOXD13, EP300, SSX2IP, NUB1, MAPK15, RABL2B,
TNPO3, FDX2, IQGAP3, AKAP19, ZNF385A, MAP3K14, WFDC6, SMIM24, RNASE13, TMIE, CHRAC1, CHI3L1, NCALD, MAPK3, NT5M, AKAP7, EVA1B, LRSAM1, BCL9L, SPEN, RNF11, CBX4, HPCAL4, ACBD4, CCNDBP1,
MYOM1, PEX19, INIP, CDC42EP1, BEST1, TMPRSS13, RUFY3, PACSIN1, FBXW8, AGO1, CDC42EP3, INHBB, USB1, ALG13, PAPOLA, MRPL43, SNX1, ODAD1, LRPPRC, ADIPOR2, ARHGEF6, KAT6A, DHRS12, HEPACAM, DCAF17,
ZNF169, CBR4, AEN, EIF2AK3, EEIG2, TGIF2LY, PPIP5K1, ZCCHC13, PDLIM5, NACC2, GGA1, BEAN1, WSCD2, CTF1, GCM1, TSPAN33, ZNF592, POF1B, CERT1, ACAP3, SFRP5, CHAD, FTO, PBX2, SEPTIN3,
ZCCHC3, CNNM1, FOXRED2, PLOD1, LAPTM4B, AP1M1, GLI2, KCNJ13, TMEM38B, GABARAP, ABCG4, SPRY1, CDS1, VPREB3, ZMYM4, CHST4, GIMAP7, PTGER3, EI24, RNF5, TMEM181, VPS52, AGRN, ANKRD36B, CSNK1G1,
ANKRD17, BMPR1A, ANKZF1, FAM86B1, MAF, TTLL11, SPATA31D4, SOD3, PCDHB6, POLR3GL, MYCL, PTHLH, RASSF4, ZBTB37, PHYHIP, DCAF7, REM2, PEAK3, CBLN1, SLC25A18, IGLON5, IKZF2, GP5, ITGA11, PARS2,
RIC8B, UBR3, SLC23A2, ZSCAN26, PAF1, EIF2AK1, SCAMP4, HTATIP2, ZNF365, STARD7, DMAC2, CACNB1, NF1, GAB2, STPG1, DDX17, TCP11L1, SH3GL1, ASIC1, CNOT6L, CCDC88C, SORT1, NUMBL, DCLK3

Gene set: hsa-miR-4725-3p
Link: http://www.targetscan.org/cgi-bin/targetscan/vert_70/targetscan.cgi?mirg=hsa-miR-4725-3p
